abnormal proprioceptive neuron morphology
Mus musculus (genes given as human orthologs), Harmonizome dataset MPO Gene-Phenotype Associations

any structural anomaly of the sensory neurons of the dorsal root ganglia that sense body position and send information about how much the muscle is stretched to the spinal cord (Mammalian Phenotype Ontology, MP_0004297)

Link: http://www.informatics.jax.org/searches/Phat.cgi?id=MP:0004297
Set type: phenotype
Association: gene-phenotype associations from phenotyping studies of knockout mice
Measurement: association by various assays depending on phenotype

Genes (9):
- NGFR (nerve growth factor receptor)
- NTRK1 (neurotrophic receptor tyrosine kinase 1)
- NTRK3 (neurotrophic receptor tyrosine kinase 3)
- NDN (necdin, MAGE family member)
- NTF3 (neurotrophin 3)
- EGR3 (early growth response 3)
- GBX1 (gastrulation brain homeobox 1)
- OLIG2 (oligodendrocyte transcription factor 2)
- BAX (BCL2 associated X, apoptosis regulator)
